# mitochondrial DNA metabolic process

Organism: Canis lupus familiaris
Source: Gene Ontology annotations
Aspect: biological process
Evidence codes: IEA electronic annotation

The chemical reactions and pathways involving mitochondrial DNA.

Genes annotated directly (1):
- TOP3A (DNA topoisomerase III alpha): involved in, IEA

Further genes annotated to more specific terms (13):
- DNA2 (DNA replication helicase/nuclease 2)
- ENDOG (endonuclease G)
- LIG3 (DNA ligase 3)
- MGME1 (mitochondrial genome maintenance exonuclease 1)
- NEURL4 (neuralized E3 ubiquitin protein ligase 4)
- POLG (DNA polymerase gamma, catalytic subunit)
- POLG2 (DNA polymerase gamma 2, accessory subunit)
- PRIMPOL (primase and DNA directed polymerase)
- RNASEH1 (ribonuclease H1)
- RRM1 (ribonucleotide reductase catalytic subunit M1)
- RRM2B (ribonucleotide reductase regulatory TP53 inducible subunit M2B)
- SSBP1 (single stranded DNA binding protein 1)
- TWNK (twinkle mtDNA helicase)

Identifier: GO:0032042
Synonyms: mitochondrial DNA metabolism; mtDNA metabolic process; mtDNA metabolism
Parent terms: is a DNA metabolic process
Child terms with annotated genes: mitochondrial DNA replication (10); mitochondrial DNA catabolic process (1); mitochondrial DNA repair (4)
